# midbrain morphogenesis (GO:1904693)

Organism: Mus musculus
Source: miEAA, GO Annotations indirect mature

microRNAs (9):
mmu-miR-181a-5p, mmu-miR-1927, mmu-miR-15a-5p, mmu-miR-26a-5p, mmu-miR-297a-5p, mmu-miR-425-5p, mmu-miR-758-3p, mmu-miR-340-5p, mmu-miR-9-5p
